# amelogenesis

Organism: Xenopus tropicalis
Source: Gene Ontology annotations
Aspect: biological process
Evidence codes: IBA biological aspect of ancestor

The process whose specific outcome is the formation of tooth enamel, occurring in two stages: secretory stage and maturation stage.

Genes annotated directly (1):
- mmp20 (matrix metallopeptidase 20): involved in, IBA

Further genes annotated to more specific terms (5):
amelx fam20a fam20a.2 fam20c LOC100494742

Identifier: GO:0097186
Synonyms: enamel development
Parent terms: is a odontogenesis of dentin-containing tooth; is a anatomical structure formation involved in morphogenesis
Child terms with annotated genes: enamel mineralization (5)
